# olfactory placode morphogenesis (GO:0071699)

Organism: Danio rerio
Source: FishEnrichr library GO Biological Process GeneRIF
Set type: genes linked to the term through PubMed papers that mention both

Genes (11):
rln1 hes1 neurog1 htt dmrta2 dlx4b pitx3 dlx3b ttll3 sox10 mir34b
